# ZNF653 (zinc finger protein 653)

Organism: Homo sapiens
Source: ChEA3 tissue library, lung
Content: genes co-expressed with the factor in samples of this tissue

Co-expressed genes (300):
FZR1 ZNF282 DCAF15 GAPDH DHX37 HNRNPAB NOC4L PPAN TMEM259 USP5 MYBBP1A RAD54L REXO4 PKMYT1 NDOR1 CSNK1G2 CLASRP NOP2 KLF16 PTBP1 SF3A2 RNF126 CHTF18 RANGAP1 BRME1
KIFC1 CCDC137 HGS AJM1 PRCC ALYREF TRMT61A U2AF2 CTPS1 DOHH REEP4 FBF1 DNAJC11 FBXL6 SGTA TARBP2 H1-10 EIF5A THOP1 TRPC4AP VARS1 BCL2L12 C1orf122 WDR4 SIRT6
AURKB RAVER1 CLUH SNRPA CDCA3 MCIDAS TROAP ZMYND19 XAB2 PFDN6 UBE2S PCSK4 RHOT2 CCDC61 INCENP SMG5 FANCG SAFB RCC1 ZNF628 RHBDD3 KREMEN2 ZNF865 ZNF775 DUS1L
TFAP2A NOC2L MAP3K14 CHERP PLEKHN1 E4F1 CACTIN SRRT POLD1 DDX54 HSF1 CPTP DDX27 GBX2 RP11-22B23.1 RTEL1 PPP1R35 DUS3L SRSF9 TRAIP RNF31 VAX2 DAPK3 RRP9 GTF2H4
PANK4 SACK1D TEDC2 GPS1 SART1 ACAD9 NMT1 ISYNA1 WRAP53 SMPD4 RNF40 METTL25B RING1 QSOX2 LARS2 ATXN7L2 DVL2 PEX14 HJURP ABCB8 KIF22 LRPPRC DDX31 HROB NCDN
CDCA8 YBX3 SSBP4 MAGOH CDK8 PRMT1 TELO2 SLC5A6 BRAT1 CDK11B PES1 ASPHD1 ADCK5 RPS6KB2 TRAP1 MELK ZNF768 TEAD4 BORCS8-MEF2B DDX12P TOE1 RFC5 VCP FASTK POLR2A
CDC45 CTB-60B18.22 TIMM44 MYBL2 FANCA LRSAM1 POLRMT CTU2 TRIM28 TEDC1 NCAPH UFSP1 CDC20 RRM2 CT62 MMP17 CLPB ADRA2C CCDC71 PELP1 PITX3 UBALD1 PLK1 PRR22 AC006486.9
CEP131 PUS1 PMF1-BGLAP CPSF4 LONP1 DYNC2I2 RNF25 SAMD1 CDC6 ZNF777 TWNK ERI3 SLC25A10 BUB1 DAP3 TRAPPC14 SF3B4 SART3 COX10 IQGAP3 EZH2 CDCA2 LSM14B RP11-474G23.1 UHRF1
NCAPG2 ELAC2 PTGES2 USP21 TOP1MT TBL3 STK11IP KLHL17 POC1A ARFGAP1 WDR46 ABCF1 DBF4B GPHN ENDOG CLPTM1 AUP1 PRPF6 KCTD17 RNF123 NKX6-1 PYCR3 ATP13A1 MAN1B1 PUS7
RAB35 HNRNPM HMG20B MEN1 ISL2 ZNF205 RAD51AP1 GARIN5A FIZ1 CLTA PITPNM1 ARMC5 TMEM217 BYSL EDC4 CTD-2139B15.1 TLE6 RPTOR SHC1 ZGPAT CKS1B DHX16 DDN UBE2T RTKN
NCAPD2 CDC34 C19orf81 INTS15 PDSS1 ATAD3A PTDSS2 NPM3 LIG1 CALR3 ZFPM1 MECR CCDC86 KCTD5 MLF2 AC005307.3 ADRM1 NPLOC4 ARMC6 IGHMBP2 TUBB4B MCM3 MPND LRRC45 PRRC2A
SNAPC4 MRPL12 ECI1 RP11-573D15.1 EMD UTP14A EPOP WDR70 ORC1 PPP1R16A KIF2C CTB-50L17.10 KCTD13 PNKP NSUN2 ZNF787 NAGS SLC45A1 PWP2 GSS SIX5 TK1 RP11-109L13.5 UPF1 H2AC10P
